Gene set: MP_ABNORMAL_INNER_DENTAL_EPITHELIUM_MORPHOLOGY
Species: Mus musculus
Database: MSigDB 2026.2.Mm, Mammalian Phenotype Ontology
Description: any structural anomaly of the inner layer of columnar cells of the enamel organ, located on the rim nearest the dental papilla; this layer is first seen during the cap stage of tooth development, in which inner enamel epithelium cells are pre-ameloblast cells; these will differentiate into ameloblasts which are responsible for secretion of enamel during tooth development
Exact source: MP:0030519

Members (5):
Bcl11b, Chuk, Edar, Runx2, Sostdc1
